Lobomycosis
Homo sapiens, Enrichr library DisGeNET

Set type: genes associated with a disease
Resource: https://www.disgenet.org

Genes (16):
CTLA4 IFNG IL5 IL17A IL4 IKZF2 IL17D GATA3 RORC IL10 FOXP3 IL17F TGFB1 IL33 IL13 IL22
